Organism: Drosophila melanogaster
Source: Alliance of Genome Resources disease annotations
Evidence codes: IEA electronic annotation

Associated genes (2):
- CG4766 (uncharacterized protein): implicated via orthology, IEA based on MAB21L2 (Hsa)
- mab-21 (mab-21): implicated via orthology, IEA based on MAB21L2 (Hsa)

Disease: syndromic microphthalmia 14
A syndromic microphthalmia characterized by microphthalmia with coloboma or clinical anophthalmia, with or without rhizomelic skeletal dysplasia that has material basis in heterozygous or homozygous mutation in the MAB21L2 gene on chromosome 4q31.3.
Identifier: DOID:0111802
Synonyms: colobomatous microphthalmia-rhizomelic dysplasia syndrome; MAB21L2-RELATED CONDITION; MCOPS14; MCSKS; MICROPHTHALMIA/COLOBOMA AND SKELETAL DYSPLASIA SYNDROME; microphthalmia and/or coloboma with or without rhizomelic skeletal dysplasia
Parent terms: is a autosomal genetic disease; is a syndromic microphthalmia; is a coloboma
